Compound: VULOLISIB
Species: Homo sapiens
Database: DGIdb

Targets (4):
- PIK3CA (phosphatidylinositol-4,5-bisphosphate 3-kinase catalytic subunit alpha): inhibitor; GuideToPharmacology
- PIK3CB (phosphatidylinositol-4,5-bisphosphate 3-kinase catalytic subunit beta): inhibitor; GuideToPharmacology
- PIK3CD (phosphatidylinositol-4,5-bisphosphate 3-kinase catalytic subunit delta): inhibitor; GuideToPharmacology
- PIK3CG (phosphatidylinositol-4,5-bisphosphate 3-kinase catalytic subunit gamma): inhibitor; GuideToPharmacology
